GO term: intrinsic apoptotic signaling pathway in response to osmotic stress
Species: Canis lupus familiaris
Database: Gene Ontology annotations
Description: The series of molecular signals in which an intracellular signal is conveyed to trigger the apoptotic death of a cell. The pathway is induced in response to changes in intracellular ion homeostasis, and ends when the execution phase of apoptosis is triggered.
Identifier: GO:0008627
Parent terms: is a cellular response to osmotic stress; is a intrinsic apoptotic signaling pathway
Aspect: biological process
Evidence codes: IDA direct assay; IEA electronic annotation

Genes annotated directly (1):
- CASP3 (caspase 3): involved in, IDA PMID:21716255; IEA
